Organism: Rattus norvegicus
Source: Alliance of Genome Resources disease annotations
Evidence codes: IEA electronic annotation

Associated genes (1):
- Sftpa1 (surfactant protein A1): implicated via orthology, IEA based on SFTPA1 (Hsa)

Disease: interstitial lung disease 1
An interstitial lung disease characterized by a progressive remodeling of the alveolar interstitium that has material basis in heterozygous mutation in the SFTPA1 gene on chromosome 10q22.
Identifier: DOID:0060941
Synonyms: ILD1; SFTPA1-RELATED CONDITION
Parent terms: is a autosomal dominant disease; is a autosomal recessive disease; is a interstitial lung disease
